holoprosencephaly 11
Drosophila melanogaster, Alliance of Genome Resources disease annotations

A holoprosencephaly that has material basis in heterozygous mutation in the CDON gene on chromosome 11q24.

Identifier: DOID:0110877
Synonyms: CDON-RELATED CONDITION; HPE11
Parent terms: is a autosomal dominant disease; is a holoprosencephaly
Evidence codes: IEA electronic annotation

Associated genes (2):
- boi (brother of ihog): implicated via orthology, IEA based on Cdon (Mmu)
- ihog (interference hedgehog): implicated via orthology, IEA based on CDON (Hsa), Cdon (Mmu)
